# Spinal stenosis of lumbar region

Organism: Homo sapiens
Source: DisGeNET, all sources
Class: Disease or Syndrome

Score 0.1 to 0.3 (2):
CAPN1 EHMT1

Score below 0.1, mostly text-mined (32):
- IL6 (interleukin 6)
- ELN (elastin)
- AMH (anti-Mullerian hormone)
- CAT (catalase)
- COL9A2 (collagen type IX alpha 2 chain)
- LPAR1 (lysophosphatidic acid receptor 1)
- LEP (leptin)
- LSS (lanosterol synthase)
- LTBP2 (latent transforming growth factor beta binding protein 2)
- MAP6 (microtubule associated protein 6)
- MMP2 (matrix metallopeptidase 2)
- MMP9 (matrix metallopeptidase 9)
- MT-CO2 (mitochondrially encoded cytochrome c oxidase II)
- NHS (NHS actin remodeling regulator)
- PTGS2 (prostaglandin-endoperoxide synthase 2)
- TGFB1 (transforming growth factor beta 1)
- THBS2 (thrombospondin 2)
- VDR (vitamin D receptor)
- VEGFA (vascular endothelial growth factor A)
- EOS (eosinophilia, familial)
- LAP (Laryngeal adductor paralysis)
- LTBP4 (latent transforming growth factor beta binding protein 4)
- CRLF1 (cytokine receptor like factor 1)
- ANGPTL2 (angiopoietin like 2)
- CRNKL1 (crooked neck pre-mRNA splicing factor 1)
- CLQTL1 (cholesterol-lowering factor)
- GOLPH3 (golgi phosphoprotein 3)
- MIR155 (microRNA 155)
- MIR21 (microRNA 21)
- MIR221 (microRNA 221)
- MIR29A (microRNA 29a)
- MTCO2P12 (MT-CO2 pseudogene 12)

UMLS: C0158288
